Organism: Homo sapiens
Source: ChEA3 tissue library, lung
Content: genes co-expressed with the factor in samples of this tissue

Co-expressed genes (300):
TRIB1 HBEGF KLF4 FOSB SLC25A25 SOCS3 CSRNP1 ATF3 EGR3 ZFP36 BTG2 NR4A1 BCL6 SGMS2 IL6R ITPKC PELI1 IL1R1 TP53INP2 SGK1 ICAM1 EGR2 SLC19A2 RHOB KDM6B
PPP1R15A MAFB TBC1D9 JUN KLF9 MCL1 LONRF1 UBL3 KLF10 CRY2 THBD OTUD1 NCOA7 NEDD9 CEBPD SUSD6 EGR1 SDC4 IL4R SEMA4A BMP2 DLC1 PIGA STX12 PLXNA2
ZFAND5 TMPRSS2 STAT3 C11orf96 MTARC2 IL33 CD93 NFKBIZ CD302 PPP1R15B HIPK3 ERRFI1 EPAS1 LDLR LRIG1 EZR PER1 ANOS1 NR4A3 DDX3Y TNS1 HLF TOB2 TAPT1 RNF19B
GLUL ICAM4 FEM1C SLC15A2 NPR1 RNF144B JUNB STEAP4 SFTPA1 FOS MFSD2A CACNA2D2 HCAR2 ZSWIM6 LIMK2 FAM107A RAB11FIP1 ERG ARHGAP31 LAMP3 FOSL2 AOC3 NXF1 C2 BHLHE40
TPPP CRTAC1 GATA6 CTSO CAT DENND5A FLRT3 SELENOP FCGRT WIF1 ZMYND15 FAM20A HSPB8 ABCA3 SFTPD WSB1 PDZD2 CX3CL1 CLIC2 BCL6B NPNT SFTPA2 SYNPO SOX7 RNF145
SLC6A1 CDH5 SIRT1 MEF2A MAP3K6 TCIM SRF PID1 ADPRH AQP1 ENTREP1 STAT6 IQSEC1 ZC3H12A EHD4 EDNRB TNS2 WWC3 CYYR1 SAT1 DENND3 GEM SCARF1 TMT1A CYBRD1
LGI3 CTSS B3GNT5 PLA2G4F IQCN ITM2B PRKCE ACSL1 SWAP70 HSD17B4 GSAP ADGRF5 N4BP1 RAPGEF1 ACADL LMO7 SLC39A8 RALGDS USP54 TIMP3 CGNL1 TGFBR2 DUSP6 TOM1 CBX7
ACE TACC1 RIPK1 SLC34A2 QKI DUOX1 HK3 SFTA3 PTPRE MMRN2 RASIP1 CTSH DRAM1 SFTPC RAI2 RTL5 CSF2RB PLK3 AGR3 SOCS2 TMEM88 ARAP3 FHDC1 LMO2 LPL
CXCL2 AHCYL2 CEBPA NCF2 TLE2 SLC27A3 MMP28 FNIP2 SCNN1B LMCD1 SPARCL1 TMEM125 ALDH2 RGCC MMP19 SMAD7 TSPAN12 DDX3X PTPN21 PDPN ARAP1 JUND SCNN1G GPD1L NUMB
C9orf72 ABI3BP PLPP3 DNAAF9 EOGT ELAPOR2 GABARAPL1 PHYHIP ASAH1 SCPEP1 SLC46A2 CD83 ZFP36L1 MYADM PRX FCHO2 CLEC7A RCAN1 SNX25 SELENBP1 CYP4X1 SLC49A3 RBPMS USP12 EFCC1
MPZL2 FGD5 CLIC5 SNX1 MEGF6 CD4 SHROOM4 SPI1 SERPING1 KLF5 NAPSA ZBTB4 AQP4 FRY SUSD2 KLF6 PPP1R13B ROBO4 SERTAD1 SACK1E GAB2 GORASP1 CLEC14A RHOU KCTD12
ST6GALNAC2 ZBTB21 HLA-DRA SH3BP5 PCDH12 SKI TMEM63B MAOA MAP3K8 LMTK1 TYMP FLT1 CALCOCO1 CLDN18 ATP2C2 PLEKHO2 RPS6KA2 MYLIP GADD45B SCN4B ARHGEF5 NEBL VEGFD TLR4 ALS2CL

Transcription factor: ETS2 (ETS proto-oncogene 2, transcription factor)
